# familial febrile seizures 11

Organism: Drosophila melanogaster
Source: Alliance of Genome Resources disease annotations
Evidence codes: IEA electronic annotation

A familial febrile seizures that has material basis in homozygous mutation in the CPA6 gene on chromosome 8p13.2.

Associated genes (12):
- CG8560 (uncharacterized protein): implicated via orthology, IEA based on CPA6 (Hsa)
- CG17633 (uncharacterized protein): implicated via orthology, IEA based on CPA6 (Hsa)
- CG8563 (uncharacterized protein): implicated via orthology, IEA based on CPA6 (Hsa)
- CG3097 (uncharacterized protein): implicated via orthology, IEA based on CPA6 (Hsa)
- CG4408 (uncharacterized protein): implicated via orthology, IEA based on CPA6 (Hsa)
- CG2915 (uncharacterized protein): implicated via orthology, IEA based on CPA6 (Hsa)
- CG8539 (uncharacterized protein): implicated via orthology, IEA based on CPA6 (Hsa)
- CG4017 (uncharacterized protein): implicated via orthology, IEA based on CPA6 (Hsa)
- CG8562 (uncharacterized protein): implicated via orthology, IEA based on CPA6 (Hsa)
- CG18417 (uncharacterized protein): implicated via orthology, IEA based on CPA6 (Hsa)
- CG32379 (uncharacterized protein): implicated via orthology, IEA based on CPA6 (Hsa)
- CG42264 (uncharacterized protein): implicated via orthology, IEA based on CPA6 (Hsa)

Identifier: DOID:0111308
Synonyms: familial febrile convulsions 11; FEB11
Parent terms: is a familial febrile seizures
